microRNA set: UBB
Species: Homo sapiens
Database: miEAA, NPInter precursor

microRNAs (2):
hsa-mir-148b, hsa-mir-99a
